Transcription factor: HNF1A (HNF1 homeobox A)
Species: Homo sapiens
Database: ChEA3 tissue library, endocrine glands
Content: genes co-expressed with the factor in samples of this tissue

Co-expressed genes (300):
TMEM210, RPL5P33, RPL37P15, CTD-3105H18.14, RPL36P16, AC105339.1, RPL35P2, RPL35AP33, HSP90AA5P, LGALS4, CFL1P5, HNRNPA1P56, RP11-83M16.3, RP11-809N15.3, RP11-85G20.1, RP11-24M17.3, RPS26P34, AC005752.10, NUFIP1, RP11-561B11.1, RPS26P2, CPHL1P, HNRNPA1L3, SMIM22, OR7A17,
AC073551.1, RP11-266I3.1, RP11-678D18.1, ZG16, PABPC1P3, RP11-165H4.2, DRC5, HTR3B, CTD-2666L21.3, RP11-305L7.5, HSD17B7P2, PPIAP16, SLC52A3, RPL36AP13, RPL17P20, PMCHL1, RP11-91A18.1, RPL21P4, RP11-713H12.2, AC024937.4, RPL13AP17, RPL10P5, EEF1GP5, RP11-215P8.1, RP11-481E4.1,
RP11-259P15.1, CTD-2325A15.3, RP11-613C6.4, RP11-366M4.1, RP11-1046B16.1, RP11-452G18.2, RPS26P4, NANP, HMGB1P20, ATP5PBP6, PSMA5, NXNL1, AC010412.1, AC022405.1, CTC-329H14.1, RPL7P13, RP4-612C19.1, RP4-612B18.1, RP11-1085N6.1, RPL21P17, TPT1P1, RP11-730A19.7, RP11-159F24.2, RP11-244J10.1, EEF1GP4,
AGMAT, BTF3P8, YWHABP2, RPL5P15, ZNF449, PSTK, RPS20P10, GSTA11P, MRPL39, AFG1L, MTRF1, CARM1LP, AC008565.1, RPS4XP21, RP11-200A13.2, RPL21P110, RPS12P21, RP11-403P14.1, RP13-824C8.2, VSTM1, GMPSP1, RP11-48B14.1, RP11-77K12.7, RPL21P11, RPL29P25,
TINCR, TAF1L, COL20A1, RPL7AP33, AP000568.2, RPS27AP3, HNRNPA1P36, OVOS2P, RP1-140J1.4, CLEC17A, MTCO2P22, RIMS1, DYNC1I2P1, RP11-398J16.1, NUP210L, ATG5, ARGFXP1, ARPC3P5, FOXH1, MTND2P5, RP4-597J3.1, ZNF426, TTC9B, RPS11P6, CTD-2583A14.11,
GLYATL2, TLCD5, FAM106A, RP11-8J23.1, RPS3AP12, DCP1B, HMGN1P10, CNBD2, HMGB1P3, AC017081.1, AC017081.3, SLC25A21, PFN1P11, UQCC5, RCVRN, SULT1E1, GEMIN7, RP11-553P9.1, RPL21P71, NFE2L3P1, AP000620.1, HNRNPA1P13, TARM1, RP11-390F4.2, CTAGE10P,
RP11-318A15.7, AC104306.1, BTF3P10, MRPL21, LAMTOR3P2, RP11-366L18.1, DNM1P46, SLIRP, CTD-2270N23.1, RP11-395C3.1, NUTF2P2, NLRP9, NDUFB11, RPL15P1, HSPD1P9, RP11-389O22.4, HNRNPA1P20, PSMA3, CEACAM8, RP11-248J23.5, ZNF729, CTD-3214H19.12, SAP18, DNAJC12, RP1-303A1.1,
NPIPB7, MTCO1P24, YBX1P1, RAET1E, C19orf47, EEF1E1, RP11-579O24.1, CCDC82, RPL5P25, UNGP1, FTLP10, HNRNPA1P72, RPL9P28, ABT1, C1D, CCT6P4, PHB1P21, NPM1P48, SIM1, RPS7P7, RP11-728C8.1, WASHC2EP, RPS26P55, AC017079.4, RP11-534L20.4,
RP11-237P21.1, ATP5MFP3, HNRNPA1P11, SERPINB10, GAPDHP60, STRC, UBE2J2, GAS2L1P2, RP1-308E4.1, ONECUT3, RP11-112N19.1, HNRNPH1P3, RP11-599J14.2, SETP7, EYS, RPL23AP75, FAM178B, RPS14P4, PUM3, AC098828.3, SPINK13, GMNN, RAC1P4, CTAGE1, HNRNPCL1,
C8orf58, XXBAC-BCX105D18.9, RP11-397G5.2, RPS26P35, AICDA, RPL31P1, WASHC2FP, TM4SF20, WBP11P1, RHBDF1P1, AC067945.3, PRDM13, CTD-2060C23.1, RP11-452K20.1, OR8S1, RP11-438L7.3, RMDN2, RP11-539G18.1, CELA2A, TTC41P, RP11-33E24.3, RPS26P8, RP11-392P7.1, AC068657.2, RPL23P4,
HSP90B2P, RP5-1065J22.2, RP11-156F23.2, DUX4L29, MRPL42P4, RPS10P28, PGPEP1L, RPL22P19, OR5B1P, C1QBPP1, RP11-24C14.1, RP11-402G3.4, FAM197Y6, MEX3A, RPL27AP5, RP11-462L8.2, PSMD12P1, RP3-378P9.2, RP11-465N4.2, RP11-185N2.1, HNRNPA1P32, RPS20P32, RP4-595K12.1, RPS16P8, TRIM51HP,
NPM1P50, TUBAP4, CYCSP11, RP11-487I5.4, MTCO1P1, GATA4, CTB-47B8.5, LSM3P4, RPL7AP23, RP11-45P22.2, HNRNPA1P37, VWA3B, LCMT1, ABT1P1, GS1-21A4.2, RP11-51L5.3, MTCYBP7, RP4-725G10.3, THUMPD3P1, NPM1P31, RP11-516A11.1, HMGN1P11, AC007041.2, TGIF1P1, MRPS21P1
